BCL6B (BCL6B transcription repressor)
Homo sapiens, ChIP-Atlas target genes

Method: ChIP-seq peaks within 1 kb of the transcription start site, averaged over public experiments; at most 1,000 genes are listed

Genes ranked by mean peak score (739):
SOCS2 UBB PGM2L1 ZNF74 FASTKD1 MAPKAPK3 CISH HERC5 SRBD1 CCND2 HELB UBQLN1 CYB5B IPO11 ICE2 ARMC5 NAA35 STAT6 CASC3 C19orf81 PAN3 CREB5 TARS1 CMTR2 AP2B1
SMIM10L1 PRH1-TAS2R14 HNRNPD NKIRAS2 DNAJC7 SYN3 DPH2 CACHD1 ZNF302 TMEM170A PTCH1 CABIN1 SYCP2L BCL6 RASSF6 SLMAP CWC25 MUL1 LAMTOR5 PRICKLE1 VGLL4 AMN1 ANK3 GARIN5A EMC10
CYB5R4 AFG3L2 ESM1 KBTBD6 ADAR TNFAIP8 WDR75 TEX19 ENO3 SYNPO2 USP25 ADAMTS20 DSP MPHOSPH8 CYP4F11 RFC1 SDSL CCNI TNC USO1 NRL CRNKL1 CFAP61 PPIG PAIP1
TBC1D7-LOC100130357 TBC1D7 ITPK1 MMP15 USP16 ROBO2 PPP2R2A SUB1 ZNF576 IRGQ LRRC57 HAUS2 WDR6 MAP3K13 GPCPD1 COLEC12 ARHGAP24 ZSCAN31 HCN4 WASF2 TOR1AIP1 LGR5 GPM6B CRABP2 PSMA1
HOXB13 ZNF181 RBM42 NUP155 RETREG1 SCAPER GULP1 GSK3A COL6A1 SCN3B CXCL2 HSP90B1 SLC26A2 PLA2G15 JOSD2 TMF1 AASS DNTTIP2 TBC1D17 AKT1S1 PINX1 TMX3 CCDC102B MITD1 WDR74
HNRNPM MARCHF5 LONP2 CPEB3 CD2BP2 ABCC11 UBE2G1 CHCHD6 SPIN1 PEF1 STON2 ZSCAN9 OBSL1 INHA COX16 ABLIM1 PITPNB GPR137 SLC27A1 COX8A PPP1R3F CDKAL1 SIRT2 NFKBIB STX7
FBXL19 PIP4K2B ZCCHC3 C11orf91 EXOSC8 AMIGO1 ESRRA USPL1 HMGB1 TLCD4-RWDD3 TLCD4 PIK3AP1 POLR2J3 MECOM NCOA4 CRK EMC4 ZNF790 SCYL3 NUP133 GTF2I ARL15 NKX3-2 LMNB2 ARSA
CPLX2 ZFPM2 FRA10AC1 AGPAT5 BAG6 EID2B MORC3 MRPL42 ZNF829 ZNF568 SLC30A4 GPBP1 SPACA6 IGFL4 ZNF773 THOC1 BTN3A2 LDLR LAMP1 YIPF6 SYPL1 NTNG2 ODAD2 EID1 PAFAH2
ZNF233 NPAS3 PRRT4 VCF2 TRMT61B PIGF NDUFA2 IK CRIPT HLA-DQA1 WASHC5 NSMCE2 HEXIM1 VGLL2 NEBL GDF5 DNAJB12 TSEN15 EIF3E ARFGEF2 TMX2 MED19 ENPP2 TRIM44 LONP1
CATSPERD ZNF850 SPDYE14 SPDYE10 ARL17B ARL17A SMAP2 PAXBP1 GLYCTK BCL9 EGR3 LRFN3 PAN2 ATP11C PLEKHA1 SDHB BTN2A1 PHACTR1 DLGAP3 SPRING1 RNFT2 BIRC5 DYNLRB1 ZNF566 RAB10
FBXW7 ZNF585A NIM1K GCLM ZNF358 XAB2 ASGR2 STAT3 MLKL RAD18 IFNGR1 VPS25 CDKN1A RABGAP1L DLX3 HNRNPUL1 MRM1 LPP ATXN7L2 OSCP1 TMEM37 GRK6 AFF3 TNFAIP1 IFT20
TSHZ2 ATG5 TFPT PRPF31 TNFRSF9 PISD LIG3 CACTIN PROSER1 NHLRC3 NEURL2 MDGA1 GTF2H4 CTSA SIX2 BRWD1 PAK1IP1 LGR6 C6orf52 ZNF234 NOD2 VWA7 GBA1 SF3A3 COQ8B
TSC22D4 RSPH4A NANS SPART RASD2 ZCCHC24 TGIF2-RAB5IF TGIF2 CTTNBP2 HMGCLL1 DDX23 BRD7 COMMD3-BMI1 COMMD3 ZNF793 ZNF527 TOMM6 TMEM266 PIWIL2 ZNF383 MED18 MPND H4C3 ZNF260 ZBED3
MAP1S CATSPERG ARMH3 ZNF2 ECE1 HOXC5 CCDC59 SATB1 NRSN2 RASAL2 DHX40 MMGT1 IL12B MCM3 DHPS UBE2QL1 IFI44L CD300A ZNF546 RPL24 MAP4 CMSS1 HEATR5A CFAP43 TMEM98
IL17F TMEM114 RPS16 ITGB3BP HHAT EFCAB7 CTSS CCDC187 C2CD2 TMEM154 SEMA3E RAB7B MEF2C COMMD1 CCT4 TESK2 YJU2 UFC1 STX6 HAGH FAHD1 NUFIP2 TFG RNF220 PCSK1N
CLIC1 RAB5B MECR IFIT1 KNL1 H4C15 H4C14 DDX19A ANAPC5 SOX8 LMF1 TBL3 SRFBP1 MCOLN1 MBD1 KPTN TIA1 ACOT7 ZNF573 SOX5 GTF2IRD2B ZBTB20 SLC39A6 RBSN DMAP1
CMC2 PLA2G7 CAMK2N1 TGFBR3 CASP7 SF3B5 RPL37 N4BP2L2 UBXN8 SDE2 WDR13 NME1-NME2 NME1 UQCC4 LMAN2 CEP192 KIAA0319 FAM156B FAM156A CCDC171 LRRIQ3 FPGT-TNNI3K FPGT ZNF345 TTI1
TGFB3 RPRD1B KDELR3 STK16 SMIM30 SEMA6D GLB1L GAGE8 GAGE2E GAGE2D GAGE13 DYNC2LI1 KLF7 USP17L5 USP17L30 USP17L29 USP17L28 USP17L27 USP17L26 USP17L25 USP17L24 PAX3 VPS35 OPN4 ZNG1F
ZNG1E ZNG1C RBBP5 CCN1 ZNF3 SRPX NOL8 CENPP ZNF565 ZNF146 SYT14 TXLNB ZNF207 MYO3A TRIM16L KMT5C KDM1A FBXO22 CACYBP PPM1B HSPE1-MOB4 HSPE1 HSPD1 WSCD1 TTI2
STAM2 FAM234A APOL6 FBXW4 RRM1 HEXA GCDH VMAC NDUFA11 EIF2S3 CDC20 SKAP2 PIPOX ITFG2 GNE CHRNA7 PHF21B BRIX1 ALG1 SLC24A1 PTGES3 INTS14 GTF2H2C_2 GTF2H2C ZNF226
ZNG1B CDK5RAP1 RIMOC1 BDP1 ADGRG1 SRGAP3 H2BC26 H2AC25 CMTM3 TSLIG2 BLOC1S2 FHL1 CADM4 SLC6A6 RAD51D LSR AUNIP ZNF571 ZNF540 WASHC2C MTMR12 CLYBL MFSD8 MC5R CLOCK
ABHD18 ST6GALNAC3 KCNK1 ILF3 FGD3 DUS3L YJU2B ZNF391 LYPD5 EIF1AD DBF4B CCT8 BANF1 METTL1 EEF1AKMT3 ZCCHC4 WASHC2A STX18 SCFD2 RNF6 ETFRF1 DNAI7 BTN2A2 SPEF2 NOTCH2NLC
MRM3 MAP7 GLOD4 BCORL1 YBX3 RNASET2 AP1G1 SMG7 NDUFS3 KBTBD4 TSPAN12 SUPV3L1 SPHK2 RPL18 ELP3 PLD6 HOXA13 CALM1 SZRD1 PELP1 GTF2H2 BLOC1S1 PLK5 MED17 DPP8
MTF2 KRT18 ETS2 CITED1 CENPH BACH1 TSC1 SOAT1 KLHL12 H2AC21 GFI1B ANAPC10 ACVR1C ABCE1 RLN2 LCK FOXS1 TNFSF9 DPF1 DHRS13 CLNS1A ABCF2 WDR7 TICRR NFYC
HDHD2 ARHGAP28 ZNF165 TBXA2R PYURF PPWD1 PIGY HERC3 CENPK ZNF408 CA11 ARHGAP1 AIG1 ZKSCAN2 WDR62 THAP8 CSTF1 AURKA TGIF1 SMN2 SMN1 SLC39A12 RPL5 PEX14 OCA2
USP30 FA2H DCLRE1B AP4B1 ZNF528 SNRPD3 GUCD1 FBXW9 ACTN2 ZNF420 PRLH DCP1B RNF121 LOC100133315 EBF1 CIMIP5 NUP62 MRPS23 IL4I1 EIF2D CPPED1 ATF5 PTPRU MRPS2 CCDC174
PIERCE1 ZMPSTE24 ZSCAN25 ZNF585B TRAF6 TGM2 SELL RAG1 SFMBT2 NOL10 KMT2B FEM1B FANCD2 DDX49 COPE ZSCAN22 TMEM101 GTPBP3 TWNK TRMT2A TAF11 RANBP1 MRPL43 FOXK1 DCLK1
STARD9 PSMC4 HDDC2 ACIN1 SPNS1 ASXL3 ZNF18 PRKAR1A MRPS31 HS3ST3B1 DNAI3 ZNF529 ZNF382 RBM18 MRRF SLC35E2B SLC11A2 POLDIP3 HIPK1 ZNF335 ZNF292 LAMC1 FDFT1 CNTROB TMBIM4
PTPRG ESPNL ZYG11B SSBP1 UBE2B KDM5C CDKL3 ZNF71 SAMD4B RTTN ERFL CIC AXDND1 ZNF230 VANGL1 ATP6V0B RNPS1 EDC3 CALM2 ZNF530 IDS CCNT1 UBE2I SEC11A MRPL39
DUS2 DDX28 HPS5 GTF2H1 ZNF471 SLC38A1 GPAM CSTF2T ZNF221 RPS19 MEIS3 PPIL1 SIRT4 TMEM254
